# absent otic vesicle

Organism: Xenopus tropicalis
Source: Xenbase phenotype annotations

Absence of otic vesicle.

Genes whose perturbation gives this phenotype (3):
- chst1 (carbohydrate (keratan sulfate Gal-6) sulfotransferase 1): morpholino injection PMID:36998246
- chst3 (carbohydrate (chondroitin 6) sulfotransferase 3): morpholino injection PMID:36998246
- chst5 (carbohydrate (N-acetylglucosamine 6-O) sulfotransferase 5): morpholino injection PMID:36998246

Identifier: XPO:0103306
Synonyms: missing otic vesicle
